# positive regulation of behavior (GO:0048520)

Organism: Drosophila melanogaster
Source: FlyEnrichr library GO Biological Process 2018
Set type: genes annotated to a Gene Ontology biological process

Genes (28):
Dh31 CrebB Acer Hk Pdf mnb EcR bgm sNPF-R Oamb cue homer Ih Sh wake Ets96B hll mld rho-5 Galphas Sirt1 Pka-R1 foxo 5-HT2A Shab
qvr SIFa BTBD9
